# Zinc fingers C2HC NEMO-type

Organism: Homo sapiens
Source: HGNC gene groups

The CCHC [NEMO]-type zinc finger consists of a short antiparallel beta-sheet, where beta1 and beta2 strands are connected by a type IV beta-turn, and an alpha-helix. This BetaBetaAlpha fold is stabilized by tetrahedral coordination to a zinc ion. References: PMID:18313693.

Members (3):
- OPTN (optineurin)
- TNIP2 (TNFAIP3 interacting protein 2)
- IKBKG (inhibitor of nuclear factor kappa B kinase regulatory subunit gamma)

Identifier: HGNC group 3379
Parent terms: subgroup of Zinc fingers C2HC-type
